# Hemorrhage

Organism: Rattus norvegicus
Source: Rat Genome Database disease ontology annotations
Further genes annotated only to more specific terms: 374
Evidence codes: IDA direct assay; IEP expression pattern; IMP mutant phenotype; ISO sequence orthology

Bleeding or escape of blood from a vessel.

Genes annotated directly (53):
- Plat (plasminogen activator, tissue type): ISO from CTD PMID:15016487
- Entpd1 (ectonucleoside triphosphate diphosphohydrolase 1): ISO PMID:10470077
- Gata4 (GATA binding protein 4): ISO from CTD PMID:31190750
- Gata2 (GATA binding protein 2): ISO PMID:22996665
- P2ry12 (purinergic receptor P2Y12): ISO from CTD PMID:11196645
- F13a1 (coagulation factor XIII A1 chain): ISO PMID:12529747; ISO from ClinVar PMID:20179087
- Serpinc1 (serpin family C member 1): ISO from ClinVar PMID:1483705
- Il11 (interleukin 11): ISO from CTD PMID:17980069
- Itga2b (integrin subunit alpha 2b): ISO from ClinVar PMID:10607701
- F3 (coagulation factor III, tissue factor): ISO PMID:8692802 | treatment, ISO PMID:37659813
- F10 (coagulation factor X): ISO from ClinVar PMID:25741868; ISO PMID:8073392
- F7 (coagulation factor VII): ISO from CTD PMID:12707733; ISO from ClinVar PMID:25741868
- Pomc (proopiomelanocortin): IEP PMID:16403465; ISO from CTD PMID:1267567
- Hspd1 (heat shock protein family D (Hsp60) member 1): IEP PMID:16288780
- Gp9 (glycoprotein IX (platelet)): ISO from ClinVar PMID:25539746
- F8 (coagulation factor VIII): ISO from ClinVar PMID:11442643 | treatment, ISO PMID:24931420
- Cryab (crystallin, alpha B): IEP PMID:17293487
- Podxl (podocalyxin-like): ISO from CTD PMID:22016802
- Il1a (interleukin 1 alpha): IEP PMID:9326742
- Agt (angiotensinogen): ISO PMID:19733287
- Bdkrb2 (bradykinin receptor B2): ISO from CTD PMID:16514058
- Cxcl2 (C-X-C motif chemokine ligand 2): IEP PMID:18434445
- Serpinf2 (serpin family F member 2): ISO PMID:10583218
- Vkorc1 (vitamin K epoxide reductase complex, subunit 1): ISO from CTD PMID:20597268
- Actn1 (actinin, alpha 1): ISO from ClinVar PMID:25741868
- Itgb3 (integrin subunit beta 3): ISO from CTD PMID:16153930
- Nqo1 (NAD(P)H quinone dehydrogenase 1): ISO from CTD PMID:27581200
- Gata6 (GATA binding protein 6): ISO from CTD PMID:31190750
- Vegfa (vascular endothelial growth factor A): ISO from CTD PMID:31068094
- Epha7 (Eph receptor A7): ISO from CTD PMID:30357299
- F5 (coagulation factor V): ISO from ClinVar PMID:25741868
- Stxbp2 (syntaxin binding protein 2): ISO from CTD PMID:30696774
- Avpr1a (arginine vasopressin receptor 1A): IMP PMID:14647048
- Fos (Fos proto-oncogene, AP-1 transcription factor subunit): ISO from CTD PMID:7844257
- Cxcl1 (C-X-C motif chemokine ligand 1): IEP PMID:20117814
- Mpl (MPL proto-oncogene, thrombopoietin receptor): ISO from ClinVar PMID:25741868
- F2 (coagulation factor II, thrombin): IDA PMID:23481505; IMP PMID:20664909; ISO from CTD PMID:7740448; 1 more
- Apob (apolipoprotein B): ISO from CTD PMID:31186542
- Vwf (von Willebrand factor): ISO from ClinVar PMID:10845912
- Serpina1 (serpin family A member 1): ISO from CTD PMID:412531
- Fermt3 (FERM domain containing kindlin 3): ISO from CTD PMID:18278053
- F12 (coagulation factor XII): ISO from ClinVar PMID:25741868
- Ptgs1 (prostaglandin-endoperoxide synthase 1): ISO from ClinVar PMID:25741868
- Src (SRC proto-oncogene, non-receptor tyrosine kinase): ISO from ClinVar PMID:25741868
- Serpine1 (serpin family E member 1): IEP PMID:26970714; ISO from ClinVar PMID:25741868 | treatment, IDA PMID:9263399
- Cav1 (caveolin 1): IEP PMID:22954805
- F11 (coagulation factor XI): ISO from ClinVar PMID:23305485
- Gp1ba (glycoprotein Ib platelet subunit alpha): ISO from ClinVar PMID:25741868
- Fgg (fibrinogen gamma chain): ISO from ClinVar PMID:25741868
- Tnfrsf8 (TNF receptor superfamily member 8): ISO from CTD PMID:29984229
- Bnip3 (BCL2 interacting protein 3): IEP PMID:21193900
- Plau (plasminogen activator, urokinase): ISO from CTD PMID:15502123
- Ren (renin): ISO from CTD PMID:6991409

Identifier: DOID:9008217
Synonyms: Bleeding; Hemorrhages
Parent terms: is a Pathologic Processes
Child terms with annotated genes: platelet-type bleeding disorder 8 (2); platelet-type bleeding disorder 21 (1); platelet-type bleeding disorder 9 (1); platelet-type bleeding disorder 18 (1); platelet-type bleeding disorder 15 (2); platelet-type bleeding disorder 20 (1); platelet-type bleeding disorder 11 (1); purpura (76); hemarthrosis (5); Hematuria (39); Hemorrhagic Shock (59); Intracranial Hemorrhages (197); Pulmonary Hemorrhage (4); Hemoptysis (1); Exsanguination (1); Eye Hemorrhage (7); Platelet-Type Bleeding Disorder 13 (2); Hematoma (12); Uterine Hemorrhage (13); Hemoperitoneum (1); Epistaxis (61); Gastrointestinal Hemorrhage (21); Ecchymosis (5)
